GO term: intestinal enterochromaffin enteroendocrine cell differentiation
Species: Canis lupus familiaris
Database: Gene Ontology annotations
Description: The process in which relatively unspecialized cells acquire specialized structural and/or functional features of an intestinal enterochromaffin enteroendocrine cell. Enterochromaffin enteroendocrine cells are found in the gastrointestinal mucosa and secrete serotonin and some neurotransmitters including enkephalins and substance P.
Identifier: GO:7770020
Synonyms: type EC enteroendocrine cell differentiation
Parent terms: is a enteroendocrine cell differentiation; is a neuroendocrine cell differentiation
Aspect: biological process
Evidence codes: IEA electronic annotation

Genes annotated directly (1):
- PAX4 (paired box 4): involved in, IEA
